Organism: Homo sapiens
Source: Enrichr library Rummagene kinases
Set type: gene sets mined from supplementary tables of open-access papers
Resource: https://rummagene.com/

Genes (102):
- ACAD9 (acyl-CoA dehydrogenase family member 9)
- ACADSB (acyl-CoA dehydrogenase short/branched chain)
- AK3 (adenylate kinase 3)
- ALDH1L2 (aldehyde dehydrogenase 1 family member L2)
- ALDH6A1 (aldehyde dehydrogenase 6 family member A1)
- ALG2 (ALG2 alpha-1,3/1,6-mannosyltransferase)
- APOL1 (apolipoprotein L1)
- APOL2 (apolipoprotein L2)
- APOL3 (apolipoprotein L3)
- APOL4 (apolipoprotein L4)
- ARF1 (ARF GTPase 1)
- ATP1B3 (ATPase Na+/K+ transporting subunit beta 3)
- ATP5F1D (ATP synthase F1 subunit delta)
- ATP5PF (ATP synthase peripheral stalk subunit F6)
- AUH (AU RNA binding methylglutaconyl-CoA hydratase)
- BCKDHB (branched chain keto acid dehydrogenase E1 subunit beta)
- BTF3 (basic transcription factor 3)
- C1QBP (complement C1q binding protein)
- CD63 (CD63 molecule)
- CDK2 (cyclin dependent kinase 2)
- CDK6 (cyclin dependent kinase 6)
- CDV3 (CDV3 homolog)
- CEP76 (centrosomal protein 76)
- CLUH (CLUH binding protein of NUMT mRNA)
- CMC4 (C-X9-C motif containing 4)
- COASY (Coenzyme A synthase)
- COG2 (component of oligomeric golgi complex 2)
- COX5B (cytochrome c oxidase subunit 5B)
- CRYZ (crystallin zeta)
- CYB5B (cytochrome b5 type B)
- DLST (dihydrolipoamide S-succinyltransferase)
- DNMT1 (DNA methyltransferase 1)
- DPCD (deleted in primary ciliary dyskinesia homolog (mouse))
- DPP7 (dipeptidyl peptidase 7)
- DUT (deoxyuridine triphosphatase)
- ECHS1 (enoyl-CoA hydratase, short chain 1)
- EDRF1 (erythroid differentiation regulatory factor 1)
- FAHD1 (FAH domain containing oxaloacetate decarboxylase 1)
- FAHD2A (fumarylacetoacetate hydrolase domain containing 2A)
- FAHD2B (fumarylacetoacetate hydrolase domain containing 2B)
- FHIT (fragile histidine triad diadenosine triphosphatase)
- GEMIN4 (gem nuclear organelle associated protein 4)
- GEMIN8 (gem nuclear organelle associated protein 8)
- GLYR1 (glyoxylate reductase 1 homolog)
- GMPS (guanosine monophosphate synthase)
- GSE1 (Gse1 coiled-coil protein)
- GSTP1 (glutathione S-transferase pi 1)
- HADHB (hydroxyacyl-CoA dehydrogenase trifunctional multienzyme complex subunit beta)
- HEXB (hexosaminidase subunit beta)
- HLA-DRA (major histocompatibility complex, class II, DR alpha)
- HYI (hydroxypyruvate isomerase (putative))
- IDH3B (isocitrate dehydrogenase (NAD(+)) 3 non-catalytic subunit beta)
- IL6ST (interleukin 6 cytokine family signal transducer)
- IRF9 (interferon regulatory factor 9)
- KEAP1 (kelch like ECH associated protein 1)
- KLHDC4 (kelch domain containing 4)
- LGALS1 (galectin 1)
- MAN2B1 (mannosidase alpha class 2B member 1)
- MANF (mesencephalic astrocyte derived neurotrophic factor)
- MAP2 (microtubule associated protein 2)
- MCEE (methylmalonyl-CoA epimerase)
- MCM3 (minichromosome maintenance complex component 3)
- MCM5 (minichromosome maintenance complex component 5)
- MECP2 (methyl-CpG binding protein 2)
- MKLN1 (muskelin 1)
- MLH1 (mutL homolog 1)
- MLYCD (malonyl-CoA decarboxylase)
- MMAA (metabolism of cobalamin associated A)
- MORF4L1 (mortality factor 4 like 1)
- MPRIP (myosin phosphatase Rho interacting protein)
- NADK2 (NAD kinase 2, mitochondrial)
- NCAPD2 (non-SMC condensin I complex subunit D2)
- NCAPH (non-SMC condensin I complex subunit H)
- NCAPH2 (non-SMC condensin II complex subunit H2)
- NDUFA10 (NADH:ubiquinone oxidoreductase subunit A10)
- NOP56 (NOP56 ribonucleoprotein)
- NUDT19 (nudix hydrolase 19)
- NXT2 (nuclear transport factor 2 like export factor 2)
- PAXIP1 (PAX interacting protein 1)
- PDCD2L (programmed cell death 2 like)
- PDCD4 (programmed cell death 4)
- PDIA3 (protein disulfide isomerase family A member 3)
- POLE3 (DNA polymerase epsilon 3, accessory subunit)
- PRPS2 (phosphoribosyl pyrophosphate synthetase 2)
- RAD18 (RAD18 E3 ubiquitin protein ligase)
- RCHY1 (ring finger and CHY zinc finger domain containing 1)
- REEP5 (receptor accessory protein 5)
- RPS6KC1 (ribosomal protein S6 kinase C1)
- RRM1 (ribonucleotide reductase catalytic subunit M1)
- SDHAF4 (succinate dehydrogenase complex assembly factor 4)
- SEC24D (SEC24 homolog D, COPII component)
- SEC31A (SEC31 homolog A, COPII component)
- SLC25A24 (solute carrier family 25 member 24)
- SLC33A1 (solute carrier family 33 member 1)
- SLC38A5 (solute carrier family 38 member 5)
- SSNA1 (SS nuclear autoantigen 1)
- TBC1D17 (TBC1 domain family member 17)
- TIMM29 (translocase of inner mitochondrial membrane 29)
- TJP1 (tight junction protein 1)
- TMED9 (transmembrane p24 trafficking protein 9)
- TRIP13 (thyroid hormone receptor interactor 13)
- USP16 (ubiquitin specific peptidase 16)

Gene set: PMC8866544-41467 2022 28515 MOESM7 ESM.xlsx-CDK6 Relapse Signature txt-Unnamed 0 CDK6
Study: PMC8866544
